Gene list: cyp27b1
Species: Homo sapiens
Database: Harmonizome dataset GeneRIF Biological Term Annotations
Description: cytochrome P450, family 27, subfamily B, polypeptide 1. This gene encodes a member of the cytochrome P450 superfamily of enzymes. The cytochrome P450 proteins are monooxygenases which catalyze many reactions involved in drug metabolism and synthesis of cholesterol, steroids and other lipids. The protein encoded by this gene localizes to the inner mitochondrial membrane where it hydroxylates 25-hydroxyvitamin D3 at the 1alpha position. This reaction synthesizes 1alpha,25-dihydroxyvitamin D3, the active form of vitamin D3, which binds to the vitamin D receptor and regulates calcium metabolism. Thus this enzyme regulates the level of biologically active vitamin D and plays an important role in calcium homeostasis. Mutations in this gene can result in vitamin D-dependent rickets type I. [provided by RefSeq, Jul 2008] (NCBI Entrez Gene Database, 1594)
Set type: biological term
Association: gene-biological term associations from literature-supported statements describing functions of genes
Measurement: association by literature curation

Genes (13):
CAMP, CYP24A1, CYP27A1, CYP27B1, CYP2R1, GC, IFNL3, IGF1, IL13, NEWENTRY, PDCD1, SLC28A2, VDR
